Organism: Drosophila melanogaster
Source: Gene Ontology annotations
Aspect: molecular function
Evidence codes: IBA biological aspect of ancestor; IEA electronic annotation; ISS sequence or structural similarity

Genes annotated directly (1):
- Sc2 (Sc2): enables, IEA; ISS; IBA

GO term: very-long-chain enoyl-CoA reductase activity
Catalysis of the reaction: a very-long-chain 2,3-saturated fatty acyl-CoA + NADP+ = a very-long-chain (2E)-enoyl-CoA + H+ + NADPH. This reaction is the fourth (reduction) step of the four-step fatty acid elongation cycle in the endoplasmic reticulum that extends fatty acids of C-16 or longer with an additional 2-C unit.
Identifier: GO:0102758
Parent terms: is a oxidoreductase activity, acting on the CH-CH group of donors, NAD or NADP as acceptor
